Pyruvate dehydrogenase E2 deficiency
Homo sapiens, Orphanet rare diseases and associated genes

A very rare form of pyruvate dehydrogenase deficiency (PDHD) characterized by variable lactic acidosis and neurological dysfunction, mainly appearing during childhood.

Identifier: ORPHA:79244
Parent terms: is a Pyruvate dehydrogenase deficiency

Associated genes (1):
- DLAT (dihydrolipoamide S-acetyltransferase): disease-causing germline mutation(s) (loss of function), PMID:16049940
